Organism: Homo sapiens
Source: Enrichr library lncHUB lncRNA Co-Expression
Set type: genes whose expression correlates most with the named gene across public RNA-seq samples
Resource: https://amp.pharm.mssm.edu/lnchub/

Genes (100):
- AGBL5 (AGBL carboxypeptidase 5)
- ASRGL1 (asparaginase and isoaspartyl peptidase 1)
- ATP5IF1 (ATP synthase inhibitory factor subunit 1)
- BANF1 (barrier to autointegration nuclear assembly factor 1)
- BCL3 (BCL3 transcription coactivator)
- C20orf96 (chromosome 20 open reading frame 96)
- C2orf68 (chromosome 2 open reading frame 68)
- CATSPERH (catsper channel auxiliary subunit eta)
- CDH12 (cadherin 12)
- CDKN1C (cyclin dependent kinase inhibitor 1C)
- CLDN3 (claudin 3)
- COL9A1 (collagen type IX alpha 1 chain)
- CRIP2 (cysteine rich protein 2)
- CTCFL (CCCTC-binding factor like)
- CTXN1 (cortexin 1)
- DBN1 (drebrin 1)
- DPY30 (dpy-30 histone methyltransferase complex regulatory subunit)
- DYRK1B (dual specificity tyrosine phosphorylation regulated kinase 1B)
- EHMT2 (euchromatic histone lysine methyltransferase 2)
- ENY2 (ENY2 transcription and export complex 2 subunit)
- EYA2 (EYA transcriptional coactivator and phosphatase 2)
- FAM171A2 (family with sequence similarity 171 member A2)
- FBXW9 (F-box and WD repeat domain containing 9)
- FGF18 (fibroblast growth factor 18)
- FGFRL1 (fibroblast growth factor receptor like 1)
- FIBP (FGF1 intracellular binding protein)
- FOLR1 (folate receptor alpha)
- H3-3A (H3.3 histone A)
- HIGD2A (HIG1 hypoxia inducible domain family member 2A)
- HIKESHI (heat shock protein nuclear import factor hikeshi)
- HMGN3 (high mobility group nucleosomal binding domain 3)
- HOXB4 (homeobox B4)
- HOXB5 (homeobox B5)
- HOXD3 (homeobox D3)
- HOXD4 (homeobox D4)
- IER5L (immediate early response 5 like)
- ISYNA1 (inositol-3-phosphate synthase 1)
- KCTD1 (potassium channel tetramerization domain containing 1)
- KLHL14 (kelch like family member 14)
- LAPTM4B (lysosomal protein transmembrane 4 beta)
- LIMS3 (LIM zinc finger domain containing 3)
- LIMS4 (LIM zinc finger domain containing 4)
- LPAR3 (lysophosphatidic acid receptor 3)
- LRRC3B (leucine rich repeat containing 3B)
- M1AP (meiosis 1 associated protein)
- MACROH2A2 (macroH2A.2 histone)
- MAP2K6 (mitogen-activated protein kinase kinase 6)
- MDK (midkine)
- MECOM (MDS1 and EVI1 complex locus)
- MEIS1 (Meis homeobox 1)
- MEX3A (mex-3 RNA binding family member A)
- MFAP2 (microfibril associated protein 2)
- MIF (macrophage migration inhibitory factor)
- MPPED2 (metallophosphoesterase domain containing 2)
- MSI1 (musashi RNA binding protein 1)
- NAA38 (N-alpha-acetyltransferase 38, NatC auxiliary subunit)
- NDUFA11 (NADH:ubiquinone oxidoreductase subunit A11)
- NDUFA3 (NADH:ubiquinone oxidoreductase subunit A3)
- NDUFS5 (NADH:ubiquinone oxidoreductase subunit S5)
- NDUFS8 (NADH:ubiquinone oxidoreductase core subunit S8)
- NHP2 (NHP2 ribonucleoprotein)
- NOXA1 (NADPH oxidase activator 1)
- NPAS3 (neuronal PAS domain protein 3)
- NRTN (neurturin)
- NUDT17 (nudix hydrolase 17)
- OR52E2 (olfactory receptor family 52 subfamily E member 2)
- OR5AS1 (olfactory receptor family 5 subfamily AS member 1)
- OR7A10 (olfactory receptor family 7 subfamily A member 10)
- OST4 (oligosaccharyltransferase complex subunit 4, non-catalytic)
- OTUB1 (OTU deubiquitinase, ubiquitin aldehyde binding 1)
- PKHD1L1 (PKHD1 like 1)
- PMF1 (polyamine modulated factor 1)
- POLR2H (RNA polymerase II, I and III subunit H)
- POLR2I (RNA polymerase II subunit I)
- PRR7 (proline rich 7, synaptic)
- PSENEN (presenilin enhancer, gamma-secretase subunit)
- PTOV1 (PTOV1 extended AT-hook containing adaptor protein)
- RBP1 (retinol binding protein 1)
- RFXANK (regulatory factor X associated ankyrin containing protein)
- RPL26L1 (ribosomal protein L26 like 1)
- SOX12 (SRY-box transcription factor 12)
- SOX17 (SRY-box transcription factor 17)
- TBX19 (T-box transcription factor 19)
- TEAD2 (TEA domain transcription factor 2)
- TIMCC (TIM double twin CX3C motif chaperone)
- TIMM8B (translocase of inner mitochondrial membrane 8 homolog B)
- TMEM223 (transmembrane protein 223)
- TMEM258 (transmembrane protein 258)
- TMEM9 (transmembrane protein 9)
- TPGS2 (tubulin polyglutamylase complex subunit 2)
- UBE2E3 (ubiquitin conjugating enzyme E2 E3)
- VDAC2 (voltage dependent anion channel 2)
- WFDC2 (WAP four-disulfide core domain 2)
- YIPF2 (Yip1 domain family member 2)
- ZFPL1 (zinc finger protein like 1)
- ZIC1 (Zic family zinc finger 1)
- ZNF467 (zinc finger protein 467)
- ZNF503 (zinc finger protein 503)
- ZNF580 (zinc finger protein 580)
- ZSCAN1 (zinc finger and SCAN domain containing 1)

Set: LINC02208
